Organism: Homo sapiens
Source: Harmonizome dataset DEPOD Substrates of Phosphatases
Set type: phosphatase
Association: substrate-phosphatase associations from curation of literature and protein informatics databases
Measurement: association by data aggregation

Genes (3):
- KIFAP3 (kinesin associated protein 3)
- MAPK14 (mitogen-activated protein kinase 14)
- TP53 (tumor protein p53)

Gene list: DUSP26
dual specificity phosphatase 26 (putative). This gene encodes a member of the tyrosine phosphatase family of proteins and exhibits dual specificity by dephosphorylating tyrosine as well as serine and threonine residues. This gene has been described as both a tumor suppressor and an oncogene depending on the cellular context. This protein may regulate neuronal proliferation and has been implicated in the progression of glioblastoma through its ability to dephosphorylate the p53 tumor suppressor. Alternative splicing results in multiple transcript variants. [provided by RefSeq, Feb 2015] (NCBI Entrez Gene Database, 78986)
Link: http://www.koehn.embl.de/depod/showp.php?gene=DUSP26
